Human adenovirus B3 E2B DNA polymerase (gene: E2B)
Homo sapiens, Enrichr library Virus-Host PPI P-HIPSTer 2020

Set type: human proteins that interact, or are predicted to interact, with a virus or viral protein
Resource: http://phipster.org/

Genes (15):
APP, BRCA1, CDK2, CTNNB1, ELAVL1, HSP90AA1, NME6, NME8, SUMO2, UBC, YWHAB, YWHAE, YWHAG, YWHAQ, YWHAZ
